Organism: Homo sapiens
Source: Probes & Drugs

Targets (12):
- MCHR1 (melanin concentrating hormone receptor 1): cellular pActivity 5.98
- CHRM1 (cholinergic receptor muscarinic 1): cellular pActivity 7.11
- KCNH2 (potassium voltage-gated channel subfamily H member 2): cellular pActivity 4.7
- CHRM3 (cholinergic receptor muscarinic 3): cellular pActivity 5.16
- ADRA1B (adrenoceptor alpha 1B): biochemical pActivity 6.04
- HRH1 (histamine receptor H1): biochemical pActivity 6.11
- CHRM4 (cholinergic receptor muscarinic 4): cellular pActivity 5.16
- ADRA1A (adrenoceptor alpha 1A): biochemical pActivity 6.58
- DRD2 (dopamine receptor D2): cellular pActivity 6.08
- CHRM2 (cholinergic receptor muscarinic 2): cellular pActivity 5.66
- CHRM5 (cholinergic receptor muscarinic 5): cellular pActivity 5.05
- HTR2A (5-hydroxytryptamine receptor 2A): cellular pActivity 5.98

Compound: LuAE51090
